proteasome core complex assembly
Canis lupus familiaris, Gene Ontology annotations

The aggregation, arrangement and bonding together of a mature, active 20S proteasome core particle complex that does not contain any regulatory particles.

Identifier: GO:0080129
Synonyms: 20S proteasome assembly
Parent terms: is a proteasome assembly
Aspect: biological process
Evidence codes: IEA electronic annotation

Genes annotated directly (1):
- PSMG2 (proteasome assembly chaperone 2): involved in, IEA
